# APRT

Organism: Homo sapiens
Source: miEAA, miRTarBase mature

microRNAs (5):
hsa-miR-324-3p hsa-let-7b-5p hsa-miR-10a-5p hsa-miR-15b-5p hsa-miR-484
